GO term: hypoxanthine metabolic process
Species: Dictyostelium discoideum
Database: Gene Ontology annotations
Description: The chemical reactions and pathways involving hypoxanthine, 6-hydroxy purine, an intermediate in the degradation of adenylate. Its ribonucleoside is known as inosine and its ribonucleotide as inosinate.
Identifier: GO:0046100
Synonyms: hypoxanthine metabolism
Parent terms: is a purine nucleobase metabolic process
Child terms with annotated genes: hypoxanthine biosynthetic process (1)
Aspect: biological process
Evidence codes: IBA biological aspect of ancestor

Genes annotated directly (1):
- hprT (hypoxanthine phosphoribosyltransferase): involved in, IBA

Further genes annotated to more specific terms (1):
ada
